Organism: Pseudomonas aeruginosa PAO1
Source: Gene Ontology annotations
Aspect: molecular function
Evidence codes: IBA biological aspect of ancestor; IEA electronic annotation

Genes annotated directly (1):
- tmk: enables, IEA; IBA

GO term: dTMP kinase activity
Catalysis of the reaction: dTMP + ATP = dTDP + ADP.
Identifier: GO:0004798
Synonyms: thymidylate kinase activity
Parent terms: is a deoxynucleoside phosphate kinase activity, ATP as phosphate donor
